# segmentation

Organism: Xenopus tropicalis
Source: Gene Ontology annotations
Aspect: biological process
Evidence codes: IEA electronic annotation

The regionalization process that divides an organism or part of an organism into a series of semi-repetitive parts, or segments, often arranged along a longitudinal axis.

Genes annotated directly (2):
- dll3 (delta like canonical Notch ligand 3): acts upstream of or within, IEA
- notch3 (notch 3): acts upstream of or within, IEA

Further genes annotated to more specific terms (21):
tdrd5, tbxt.2, ppp2r3a, tbx18, tdrkh, hey1, tigd5, tdrd7, tbxt, nkd1, pum1, foxb1, tdrd1, mespb, irx1, reep4, mesp2, mespa, pld6, tdrd6, padi2

Identifier: GO:0035282
Parent terms: is a regionalization
Child terms with annotated genes: somitogenesis (11); blastoderm segmentation (7); segment specification (3)
